Organism: Schizosaccharomyces pombe
Source: PomBase single-locus phenotype annotations

Genes whose perturbation gives this phenotype (1):
- sst2 (AMSH-like ubiquitin-specific protease): sst2-C397A (amino_acid_mutation, Not assayed or wild type, Enzyme assay data) PMID:26368668

Phenotype: abolished Lys63-specific deubiquitinase activity
A molecular function phenotype in which Lys63-specific deubiquitinase activity is absent.
Identifier: FYPO:0005105
Synonyms: Lys63-specific deubiquitinase activity abolished
Parent terms: is a abolished catalytic activity; is a abnormal Lys63-specific deubiquitinase activity
